GO term: response to retinoic acid
Species: Mus musculus
Database: Gene Ontology annotations
Description: Any process that results in a change in state or activity of a cell or an organism (in terms of movement, secretion, enzyme production, gene expression, etc.) as a result of a retinoic acid stimulus.
Identifier: GO:0032526
Synonyms: response to vitamin A acid
Parent terms: is a response to lipid; is a response to oxygen-containing compound
Child terms with annotated genes: cellular response to retinoic acid (62)
Aspect: biological process
Evidence codes: IDA direct assay; IEA electronic annotation; IMP mutant phenotype; ISO sequence orthology; ISS sequence or structural similarity

Genes annotated directly (30):
- Sp100 (nuclear antigen Sp100): involved in, ISO
- Aldh1a2 (aldehyde dehydrogenase family 1, subfamily A2): involved in, ISS; IEA; ISO
- Gata4 (GATA binding protein 4): involved in, IDA PMID:18439490
- Adh1 (alcohol dehydrogenase 1 (class I)): acts upstream of or within, IDA PMID:7748347
- Gdap1 (ganglioside-induced differentiation-associated-protein 1): acts upstream of or within, IDA PMID:10217254
- Asxl1 (ASXL transcriptional regulator 1): involved in, IDA PMID:16606617
- Igf2r (insulin-like growth factor 2 receptor): involved in, ISO; IEA
- Map7 (microtubule-associated protein 7): acts upstream of or within, IMP (occurs in stem cell) PMID:10837026
- Runx1 (runt related transcription factor 1): involved in, IDA PMID:18439490
- Nanog (Nanog homeobox): acts upstream of or within, IDA (occurs in stem cell; occurs in embryo) PMID:18400104
- Tek (TEK receptor tyrosine kinase): involved in, IDA PMID:18439490; IEA
- Clk2 (CDC-like kinase 2): acts upstream of or within, IDA (occurs in stem cell; occurs in embryo) PMID:18400104
- Triml2 (tripartite motif family-like 2): acts upstream of or within, IDA (occurs in stem cell; occurs in embryo) PMID:18400104
- Ncoa1 (nuclear receptor coactivator 1): involved in, ISO; IEA
- Klf4 (Kruppel-like transcription factor 4 (gut)): acts upstream of or within, IDA (occurs in stem cell; occurs in embryo) PMID:18400104
- Tbx2 (T-box 2): involved in, IDA PMID:22186728
- Gdap2 (ganglioside-induced differentiation-associated-protein 2): acts upstream of or within, IDA PMID:10217254
- Scamp3 (secretory carrier membrane protein 3): acts upstream of or within, IDA (occurs in stem cell; occurs in embryo) PMID:18400104
- Dnaaf2 (dynein, axonemal assembly factor 2): acts upstream of or within, IDA (occurs in stem cell; occurs in embryo) PMID:18400104
- Slc10a3 (solute carrier family 10 (sodium/bile acid cotransporter family), member 3): acts upstream of or within, IDA (occurs in stem cell; occurs in embryo) PMID:18400104
- Dkk1 (dickkopf WNT signaling pathway inhibitor 1): acts upstream of or within, IDA PMID:17064353
- Rara (retinoic acid receptor, alpha): acts upstream of or within, IMP (occurs in common myeloid progenitor) PMID:11222375 | involved in, IEA; ISO
- Synj1 (synaptojanin 1): involved in, ISO
- Tie1 (tyrosine kinase with immunoglobulin-like and EGF-like domains 1): involved in, IDA PMID:18439490; IEA
- Mest (mesoderm specific transcript): involved in, IDA PMID:18439490
- Ctsh (cathepsin H): involved in, IDA PMID:17500053
- Lefty1 (left right determination factor 1): acts upstream of or within, IDA PMID:10500184
- Sox2 (SRY (sex determining region Y)-box 2): acts upstream of or within, IDA (occurs in stem cell; occurs in embryo) PMID:18400104
- Csprs (component of Sp100-rs): involved in, ISO
- Pou5f1 (POU domain, class 5, transcription factor 1): acts upstream of or within, IDA (occurs in stem cell; occurs in embryo) PMID:18400104 | involved in, IEA

Genes annotated directly: involved in, IEA (13):
Ascl1 Igfbp2 Mmp2 Lrat Dusp1 Star Suz12 Bmp6 Tfrc Cyp26b1 Ptch1 Srebf1 Oxt

Genes annotated directly: involved in, IEA; ISO (10):
- Acer2 (alkaline ceramidase 2)
- Aqp3 (aquaporin 3)
- Cdkn2d (cyclin dependent kinase inhibitor 2D)
- Gata6 (GATA binding protein 6)
- Hsd17b2 (hydroxysteroid (17-beta) dehydrogenase 2)
- Ovca2 (candidate tumor suppressor in ovarian cancer 2)
- Rarg (retinoic acid receptor, gamma)
- Rbp4 (retinol binding protein 4, plasma)
- Rxra (retinoid X receptor alpha)
- Tmem161a (transmembrane protein 161A)

Further genes annotated to more specific terms (57):
- Stra8 (stimulated by retinoic acid gene 8)
- Yes1 (YES proto-oncogene 1, Src family tyrosine kinase)
- Brinp2 (bone morphogenic protein/retinoic acid inducible neural-specific 2)
- Pck1 (phosphoenolpyruvate carboxykinase 1, cytosolic)
- Lep (leptin)
- Rorb (RAR-related orphan receptor beta)
- Krt13 (keratin 13)
- Tead1 (TEA domain family member 1)
- Ptk7 (PTK7 protein tyrosine kinase 7)
- Lyn (Lyn proto-oncogene, Src family tyrosine kinase)
- Ankk1 (ankyrin repeat and kinase domain containing 1)
- Hand2 (heart and neural crest derivatives expressed 2)
- Creb1 (cAMP responsive element binding protein 1)
- Abca1 (ATP-binding cassette, sub-family A member 1)
- Ndufa13 (NADH:ubiquinone oxidoreductase subunit A13)
- Cyp26a1 (cytochrome P450, family 26, subfamily a, polypeptide 1)
- Brinp3 (bone morphogenetic protein/retinoic acid inducible neural specific 3)
- Rxrb (retinoid X receptor beta)
- Tesc (tescalcin)
- Epha3 (Eph receptor A3)
- Hoxa1 (homeobox A1)
- Mir3099 (microRNA 3099)
- Ccl2 (C-C motif chemokine ligand 2)
- Yap1 (yes-associated protein 1)
- Hoxa2 (homeobox A2)
- Tat (tyrosine aminotransferase)
- Add1 (adducin 1)
- Sox9 (SRY (sex determining region Y)-box 9)
- Ptk2b (PTK2 protein tyrosine kinase 2 beta)
- Ret (ret proto-oncogene)
- Pax2 (paired box 2)
- Rbfox2 (RNA binding protein, fox-1 homolog (C. elegans) 2)
- Mef2c (myocyte enhancer factor 2C)
- Snw1 (SNW domain containing 1)
- Myb (Myb proto-oncogene, transcription factor)
- Phc1 (polyhomeotic 1)
- Htra2 (HtrA serine peptidase 2)
- Rhox13 (reproductive homeobox 13)
- Ltk (leukocyte tyrosine kinase)
- Serpinf1 (serine (or cysteine) peptidase inhibitor, clade F, member 1)
- Abl2 (ABL proto-oncogene 2, non-receptor tyrosine kinase)
- Col1a1 (collagen, type I, alpha 1)
- Osr1 (odd-skipped related transcription factor 1)
- Brinp1 (bone morphogenic protein/retinoic acid inducible neural specific 1)
- Meiosin (meiosis initiator)
- Ntrk3 (neurotrophic tyrosine kinase, receptor, type 3)
- Twf2 (twinfilin actin binding protein 2)
- Slc6a4 (solute carrier family 6 (neurotransmitter transporter, serotonin), member 4)
- Drd2 (dopamine receptor D2)
- Tead2 (TEA domain family member 2)
- Tbx1 (T-box 1)
- T (brachyury, T-box transcription factor T)
- Aqp1 (aquaporin 1)
- Snrnp70 (small nuclear ribonucleoprotein 70 (U1))
- Ptk6 (PTK6 protein tyrosine kinase 6)
- Atm (ataxia telangiectasia mutated)
- Gsk3b (glycogen synthase kinase 3 beta)
